Organism: Caenorhabditis elegans
Source: WormBase phenotype annotations

Genes whose perturbation gives this phenotype (6):
- arl-8 (ADP-ribosylation factor-like protein 8B): (RNAi) WBPaper00054484
- B0261.5 (uncharacterized protein): (RNAi) WBPaper00054484
- B0261.6 (DUF4015 domain-containing protein;DUF4968 domain-containing protein): (RNAi) WBPaper00054484
- let-363 (Target of rapamycin homolog): (RNAi) WBPaper00054484
- ptl-1 (Microtubule-associated protein): (allele) WBPaper00038442
- tat-5 (Phospholipid-transporting ATPase;putative phospholipid-transporting ATPase tat-5): (allele) WBPaper00040428

Further genes annotated to more specific terms (7):
- ehs-1 (Eps15 (endocytosis protein) Homologous Sequence)
- syd-9 (Zinc finger protein syd-9)
- apa-2 (AP-2 complex subunit alpha)
- rab-3 (Ras-related protein Rab-3)
- kcc-2 (K+/Cl-Cotransporter)
- unc-26 (Synaptojanin)
- tba-1 (Tubulin alpha chain)

Phenotype: vesicle number variant
Animals display variations in the number of spherical membrane-bound fluid-filled organelles, compared to that observed in control animals.
Identifier: WBPhenotype:0001332
Parent terms: is a vesicle organization variant
Child terms with annotated genes: presynaptic vesicle number variant (7)
